Organism: Homo sapiens
Source: Enrichr library lncHUB lncRNA Co-Expression
Set type: genes whose expression correlates most with the named gene across public RNA-seq samples
Resource: https://amp.pharm.mssm.edu/lnchub/

Genes (100):
- BCAN (brevican)
- DSCAML1 (DS cell adhesion molecule like 1)
- DGKG (diacylglycerol kinase gamma)
- FAM110B (family with sequence similarity 110 member B)
- NRCAM (neuronal cell adhesion molecule)
- LRRTM3 (leucine rich repeat transmembrane neuronal 3)
- KCNJ10 (potassium inwardly rectifying channel subfamily J member 10)
- FIGNL2 (fidgetin like 2)
- PLA2G2E (phospholipase A2 group IIE)
- UNC79 (unc-79 subunit of NALCN channel complex)
- GPR179 (G protein-coupled receptor 179)
- TCF12 (transcription factor 12)
- SMIM18 (small integral membrane protein 18)
- ASIC5 (acid sensing ion channel subunit family member 5)
- ZDHHC22 (zDHHC palmitoyltransferase 22)
- NCAM1 (neural cell adhesion molecule 1)
- UTS2R (urotensin 2 receptor)
- APC2 (APC regulator of Wnt signaling pathway 2)
- FKBP10 (FKBP prolyl isomerase 10)
- FCHSD2 (FCH and double SH3 domains 2)
- ATCAY (ATCAY kinesin light chain interacting caytaxin)
- NT5C3B (5'-nucleotidase, cytosolic IIIB)
- PID1 (phosphotyrosine interaction domain containing 1)
- MYT1 (myelin transcription factor 1)
- ACVR2B (activin A receptor type 2B)
- GPR17 (G protein-coupled receptor 17)
- TRIM67 (tripartite motif containing 67)
- SOX8 (SRY-box transcription factor 8)
- ADAMTS18 (ADAM metallopeptidase with thrombospondin type 1 motif 18)
- GRIA3 (glutamate ionotropic receptor AMPA type subunit 3)
- SCN3A (sodium voltage-gated channel alpha subunit 3)
- ASIC4 (acid sensing ion channel subunit family member 4)
- DENND5B (DENN domain containing 5B)
- MTCL3 (MTCL family member 3)
- GRIA4 (glutamate ionotropic receptor AMPA type subunit 4)
- DNER (delta/notch like EGF repeat containing)
- LHFPL3 (LHFPL tetraspan subfamily member 3)
- MYO16 (myosin XVI)
- FXYD6 (FXYD domain containing ion transport regulator 6)
- GRIK4 (glutamate ionotropic receptor kainate type subunit 4)
- KIF21B (kinesin family member 21B)
- ZEB1 (zinc finger E-box binding homeobox 1)
- ADAM22 (ADAM metallopeptidase domain 22)
- RHBDL3 (rhomboid like 3)
- KCNJ9 (potassium inwardly rectifying channel subfamily J member 9)
- MAP2 (microtubule associated protein 2)
- SUSD5 (sushi domain containing 5)
- DRP2 (dystrophin related protein 2)
- LRRN1 (leucine rich repeat neuronal 1)
- OPHN1 (oligophrenin 1)
- GDAP1L1 (ganglioside induced differentiation associated protein 1 like 1)
- MAPT (microtubule associated protein tau)
- VIPR2 (vasoactive intestinal peptide receptor 2)
- GRIK2 (glutamate ionotropic receptor kainate type subunit 2)
- P3H4 (prolyl 3-hydroxylase family member 4 (inactive))
- C19orf12 (chromosome 19 open reading frame 12)
- DSCAM (DS cell adhesion molecule)
- GPR158 (G protein-coupled receptor 158)
- URI1 (URI1 prefoldin like chaperone)
- EPHB1 (EPH receptor B1)
- CACNG2 (calcium voltage-gated channel auxiliary subunit gamma 2)
- NCAM2 (neural cell adhesion molecule 2)
- SHD (Src homology 2 domain containing transforming protein D)
- OLIG2 (oligodendrocyte transcription factor 2)
- CRB1 (crumbs cell polarity complex component 1)
- NTN3 (netrin 3)
- CLASP2 (cytoplasmic linker associated protein 2)
- ZIM2 (zinc finger imprinted 2)
- NEU4 (neuraminidase 4)
- GALNT13 (polypeptide N-acetylgalactosaminyltransferase 13)
- RELN (reelin)
- SEZ6L (seizure related 6 homolog like)
- GPC3 (glypican 3)
- RAP2A (RAP2A, member of RAS oncogene family)
- ABAT (4-aminobutyrate aminotransferase)
- TMPRSS5 (transmembrane serine protease 5)
- CXXC4 (CXXC finger protein 4)
- PLPPR1 (phospholipid phosphatase related 1)
- CMTM5 (CKLF like MARVEL transmembrane domain containing 5)
- FAM222A (family with sequence similarity 222 member A)
- LRRTM2 (leucine rich repeat transmembrane neuronal 2)
- TNR (tenascin R)
- BEST3 (bestrophin 3)
- FAM181B (family with sequence similarity 181 member B)
- CADM2 (cell adhesion molecule 2)
- CSMD3 (CUB and Sushi multiple domains 3)
- SCG3 (secretogranin III)
- WASF3 (WASP family member 3)
- HS3ST4 (heparan sulfate-glucosamine 3-sulfotransferase 4)
- ZNF488 (zinc finger protein 488)
- CCNE1 (cyclin E1)
- TRIM9 (tripartite motif containing 9)
- MBNL3 (muscleblind like splicing regulator 3)
- LAMA1 (laminin subunit alpha 1)
- SMOC1 (SPARC related modular calcium binding 1)
- AMZ1 (archaelysin family metallopeptidase 1)
- HIP1R (huntingtin interacting protein 1 related)
- MARCKS (myristoylated alanine rich protein kinase C substrate)
- MEGF11 (multiple EGF like domains 11)
- PHYHIPL (phytanoyl-CoA 2-hydroxylase interacting protein like)

Set: LINC02520
